Organism: Mus musculus
Source: Enrichr library MGI Mammalian Phenotype 2017
Set type: genes associated with a phenotype

Genes (24):
Cacna1c, Cacna2d1, Neb, Hspg2, Ryr1, Kcnh2, Scyl1, Ank1, Cacng1, Stac3, Zfp106, Musk, Cacna1s, Trdn, Chn1, Ar, Entpd1, Cacna1a, Fbn2, Dmd, Dst, Casq1, Clcn1, Scn4a

Gene list: MP:0004145 abnormal muscle electrophysiology
